Disease: developmental and epileptic encephalopathy 53
Species: Saccharomyces cerevisiae S288C
Database: Alliance of Genome Resources disease annotations
Description: A developmental and epileptic encephalopathy characterized by infantile onset of intractable seizures, hypotonia, poor or absent global development, severe intellectual disability and spastic quadriplegia that has material basis in homozygous or compound heterozygous mutation in the SYNJ1 gene on chromosome 21q22.
Identifier: DOID:0080464
Synonyms: DEE53; early infantile epileptic encephalopathy 53; EIEE53
Parent terms: is a early infantile epileptic encephalopathy; is a autosomal recessive disease; is a developmental and epileptic encephalopathy
Evidence codes: IEA electronic annotation

Associated genes (3):
- INP51 (phosphoinositide 5-phosphatase INP51): implicated via orthology, IEA based on SYNJ1 (Hsa)
- INP52 (phosphatidylinositol-3-/phosphoinositide 5-phosphatase INP52): implicated via orthology, IEA based on SYNJ1 (Hsa)
- INP53 (phosphatidylinositol-3-/phosphoinositide 5-phosphatase INP53): implicated via orthology, IEA based on SYNJ1 (Hsa)
